GO term: vitamin B6 binding
Species: Rattus norvegicus
Database: Gene Ontology annotations
Description: Binding to a vitamin B6 compound: pyridoxal, pyridoxamine, pyridoxine, or the active form, pyridoxal phosphate.
Identifier: GO:0070279
Parent terms: is a vitamin binding; is a heterocyclic compound binding
Child terms with annotated genes: pyridoxal phosphate binding (54); pyridoxal binding (2)
Aspect: molecular function
Evidence codes: IDA direct assay

Genes annotated directly (1):
- Scly (selenocysteine lyase): enables, IDA PMID:20164179

Further genes annotated to more specific terms (56):
Aadat Abat Accs Accsl Agxt Agxt2 Alas1 Alas2 Alb Apbb1ip Cbs Cisd1 Csad Cth Ddc ENSRNOG00000064101 Etnppl Gad1 Gad2 Gadl1 Gcat Gldc Got1 Got1l1 Got2
Gpt Gpt2 Hdc Kyat1 Kyat3 Kynu Mocos Mtarc1 Mtarc2 Nfs1 Oat Pdxdc1 Pdxk Pdxkl1 Phykpl Plpbp Pnpo Pygb Pygl Pygm Sds Sdsl Sgpl1 Shmt1 Shmt2
Sptlc1 Sptlc2 Sptlc3 Srr Tat Thnsl2
